Pathway: Phenindamine H1-Antihistamine Action
Species: Rattus norvegicus
Database: PathWhiz, Enrichment Map gene sets
Identifier: PW062141
Note: members projected from human orthologs

Genes (7):
- Gnaq (G protein subunit alpha q)
- Gnb1 (G protein subunit beta 1)
- Prkcb (protein kinase C, beta)
- Plcb1 (phospholipase C beta 1)
- Hrh1 (histamine receptor H 1)
- Nfkb1 (nuclear factor kappa B subunit 1)
- Itpr1 (inositol 1,4,5-trisphosphate receptor, type 1)
